# PMC5088199 F1

Organism: Homo sapiens
Source: Enrichr library PFOCR Pathways 2023
Set type: genes read from a pathway figure of a published paper
Resource: https://pfocr.wikipathways.org/

Genes (18):
- ARID1A (AT-rich interaction domain 1A)
- BAD (BCL2 associated agonist of cell death)
- CCNE1 (cyclin E1)
- E2F1 (E2F transcription factor 1)
- FBXW7 (F-box and WD repeat domain containing 7)
- KRAS (KRas proto-oncogene, GTPase)
- MDM2 (MDM2 proto-oncogene)
- PIK3CA (phosphatidylinositol-4,5-bisphosphate 3-kinase catalytic subunit alpha)
- POLD1 (DNA polymerase delta 1, catalytic subunit)
- POLD2 (DNA polymerase delta 2, accessory subunit)
- POLD3 (DNA polymerase delta 3, accessory subunit)
- POLD4 (DNA polymerase delta 4, accessory subunit)
- POLE (DNA polymerase epsilon, catalytic subunit)
- POLE2 (DNA polymerase epsilon 2, accessory subunit)
- POLE4 (DNA polymerase epsilon 4, accessory subunit)
- PPP2R1A (protein phosphatase 2 scaffold subunit Aalpha)
- PTEN (phosphatase and tensin homolog)
- RXRA (retinoid X receptor alpha)

Study: PMC5088199
